Bardet-Biedl syndrome 18
Mus musculus, Alliance of Genome Resources disease annotations

A Bardet-Biedl syndrome that has material basis in homozygous mutation in the BBIP1 gene on chromosome 10q25.

Identifier: DOID:0110140
Synonyms: BBS18
Parent terms: is a Bardet-Biedl syndrome
Evidence codes: IEA electronic annotation; TAS traceable author statement

Associated genes (1):
- Bbip1 (BBSome interacting protein 1): implicated, TAS (Bbip1<tm1.1Gne>) PMID:24316073 | implicated via orthology, IEA based on BBIP1 (Hsa)
